Organism: Canis lupus familiaris
Source: Gene Ontology annotations
Aspect: molecular function
Evidence codes: IBA biological aspect of ancestor; IEA electronic annotation

Genes annotated directly (2):
- PLPPR3: enables, IBA; IEA
- PLPPR4: enables, IBA; IEA

Genes annotated directly: enables, IEA (8):
LPIN1, LPIN2, PLPP1, PLPP4, PLPP6, PLPPR1, PLPPR2, PLPPR5

Genes annotated directly: enables, IEA; IBA (4):
LPIN3, PLPP2, PLPP3, PLPP5

GO term: phosphatidate phosphatase activity
Catalysis of the reaction: a 1,2-diacylglycerol 3-phosphate + H2O = a 1,2-diacyl-sn-glycerol + phosphate.
Identifier: GO:0008195
Synonyms: phosphatidate phosphohydrolase activity
Parent terms: is a lipid phosphatase activity
